Gene list: GABRG2
Species: Homo sapiens
Database: Enrichr library BioPlex 2017
Set type: proteins that physically interact with the named protein or belong to its complex
Resource: http://bioplex.hms.harvard.edu/

Genes (11):
GABRG1, GPAA1, CANX, TUBB1, LOC100507680, BSCL2, DNAJC18, B4GALT5, ABHD14A, LCLAT1, CPT1A
